NONHSAG013576
Homo sapiens, miEAA, NPInter mature

microRNAs (15):
hsa-miR-139-3p hsa-miR-149-3p hsa-miR-18a-3p hsa-miR-18b-5p hsa-miR-190b-5p hsa-miR-299-3p hsa-miR-3064-3p hsa-miR-362-5p hsa-miR-365a-3p hsa-miR-365b-3p hsa-miR-4735-5p hsa-miR-500b-5p hsa-miR-532-3p hsa-miR-582-3p hsa-miR-6504-3p
